# WAY-626394

Organism: Homo sapiens
Source: Probes & Drugs

Targets (4):
- ALDH1A1 (aldehyde dehydrogenase 1 family member A1): biochemical pActivity 4.6
- LMNA (lamin A/C): biochemical pActivity 4.65
- RORC (RAR related orphan receptor C): biochemical pActivity 4.6
- MAPK1 (mitogen-activated protein kinase 1): biochemical pActivity 4.4
